Short-Chain Acyl-CoA Dehydrogenase Deficiency (SCAD Deficiency)
Mus musculus, PathWhiz, Enrichment Map gene sets

Identifier: PW000108
Note: members projected from human orthologs

Genes (14):
- Echs1 (enoyl Coenzyme A hydratase, short chain, 1, mitochondrial)
- Acadm (acyl-Coenzyme A dehydrogenase, medium chain)
- Acat1 (acetyl-Coenzyme A acetyltransferase 1)
- Acadsb (acyl-Coenzyme A dehydrogenase, short/branched chain)
- Acadvl (acyl-Coenzyme A dehydrogenase, very long chain)
- Gcdh (glutaryl-Coenzyme A dehydrogenase)
- Acads (acyl-Coenzyme A dehydrogenase, short chain)
- Acsl1 (acyl-CoA synthetase long-chain family member 1)
- Hadha (hydroxyacyl-CoA dehydrogenase trifunctional multienzyme complex subunit alpha)
- Cpt2 (carnitine palmitoyltransferase 2)
- Hadhb (hydroxyacyl-CoA dehydrogenase trifunctional multienzyme complex subunit beta)
- Acadl (acyl-Coenzyme A dehydrogenase, long-chain)
- Acaa2 (acetyl-CoA acyltransferase 2)
- Cpt1a (carnitine palmitoyltransferase 1a, liver)
